epidermis morphogenesis (GO:0048730)
Drosophila melanogaster, FlyEnrichr library GO Biological Process GeneRIF Predicted zscore

Set type: genes predicted for the term from their co-expression with genes already linked to it

Genes (71):
- ihog (interference hedgehog)
- disp (dispatched)
- grh (grainy head)
- ci (cubitus interruptus)
- esn (espinas)
- heph (hephaestus)
- wg (wingless)
- Fas3 (Fasciclin 3)
- XNP (XNP)
- ptc (patched)
- mav (maverick)
- dlp (dally-like)
- Nrx-IV (Neurexin IV)
- br (broad)
- Cad99C (Cadherin 99C)
- N (Notch)
- uif (uninflatable)
- gbb (glass bottom boat)
- bowl (brother of odd with entrails limited)
- kkv (krotzkopf verkehrt)
- mth (methuselah)
- Psi (P-element somatic inhibitor)
- CtBP (C-terminal Binding Protein)
- Act5C (Actin 5C)
- pzg (putzig)
- tara (taranis)
- Kdm2 (Lysine demethylase 2)
- Wnt5 (Wnt oncogene analog 5)
- Dlish (Dachs ligand with SH3s)
- Chro (Chromator)
- vari (varicose)
- Ser (Serrate)
- sano (serrano)
- 18w (18 wheeler)
- kug (kugelei)
- trn (tartan)
- Src42A (Src oncogene at 42A)
- DCP2 (Decapping protein 2)
- Lam (Lamin)
- Cirl (Calcium-independent receptor for alpha-latrotoxin)
- fra (frazzled)
- robo2 (roundabout 2)
- pod1 (pod1 coronin)
- mthl5 (methuselah-like 5)
- exd (extradenticle)
- fng (fringe)
- ed (echinoid)
- ft (fat)
- fz2 (frizzled 2)
- Tollo (tollo)
- ds (dachsous)
- sas (stranded at second)
- Gli (Gliotactin)
- ec (echinus)
- rols (rolling pebbles)
- tkv (thickveins)
- emc (extra macrochaetae)
- Ada2a (transcriptional Adaptor 2a)
- ex (expanded)
- shg (shotgun)
- ogre (optic ganglion reduced)
- arm (armadillo)
- PlexB (Plexin B)
- Inx2 (Innexin 2)
- sinu (sinuous)
- Inx3 (Innexin 3)
- Sema2b (Semaphorin 2b)
- pk (prickle)
- Acn (Acinus)
- en (engrailed)
- fj (four-jointed)
